Organism: Homo sapiens
Source: Rat Genome Database disease ontology annotations
Evidence codes: IEP expression pattern

Genes annotated directly (8):
- MUC5AC (mucin 5AC, oligomeric mucus/gel-forming): IEP PMID:8143972
- MSLN (mesothelin): IEP PMID:16416732
- TYMP (thymidine phosphorylase): disease progression, IEP PMID:10760693
- MUC4 (mucin 4, cell surface associated): IEP PMID:8143972
- APOB (apolipoprotein B): IEP PMID:18076041
- FSCN1 (fascin actin-bundling protein 1): IEP PMID:15136764
- MUC1 (mucin 1, cell surface associated): disease progression, IEP PMID:8766528
- MTAP (methylthioadenosine phosphorylase): IEP PMID:15662124

Disease: common bile duct neoplasm
Tumor or cancer of the COMMON BILE DUCT including the AMPULLA OF VATER and the SPHINCTER OF ODDI.
Identifier: DOID:4608
Synonyms: common bile duct neoplasms; neoplasm of common bile duct
Parent terms: is a biliary tract benign neoplasm; is a common bile duct disease; is a Bile Duct Neoplasms
